Organism: Homo sapiens
Source: DISEASES (Jensen lab), knowledge channel; confidence from 1 to 5

Genes annotated directly: confidence 5, MedlinePlus (6):
CYP27B1 PRKN LTA PACRG TLR2 TLR1

Term: leprosy
A primary bacterial infectious disease that results in infection located in superficial peripheral nerves, located in skin, located in mucous membranes of the upper respiratory tract, located in anterior chamber of the eyes, or located in testes, has material basis in Mycobacterium leprae, which is transmitted by aerosol spread from infected nasal secretions to exposed nasal and oral mucosa. The infection has symptom skin lesions, has symptom sensory loss, has symptom motor loss and has symptom eye damage.
Identifier: DOID:1024
Synonyms: Hansen's disease; Hansen disease; Leprosies; TLR1-RELATED CONDITION
Parent terms: is a primary bacterial infectious disease; is a testicular disease; is a eye disease; is a peripheral nervous system disease; is a Mycobacterium Infections; is a upper respiratory tract disease
